Organism: Homo sapiens
Source: Harmonizome dataset Pathway Commons Protein-Protein Interactions
Set type: interacting protein
Association: protein-protein associations from low-throughput or high-throughput protein-protein interaction data
Measurement: association by data aggregation

Genes (58):
- ANKMY2 (ankyrin repeat and MYND domain containing 2)
- ATXN1 (ataxin 1)
- ATXN7 (ataxin 7)
- CBS (cystathionine beta-synthase)
- CTPS2 (CTP synthase 2)
- DBNL (drebrin like)
- DDX5 (DEAD-box helicase 5)
- DR1 (down-regulator of transcription 1)
- EGFR (epidermal growth factor receptor)
- EHD4 (EH domain containing 4)
- ERO1A (endoplasmic reticulum oxidoreductase 1 alpha)
- FAM178B (family with sequence similarity 178 member B)
- GABARAPL2 (GABA type A receptor associated protein like 2)
- GOPC (golgi associated PDZ and coiled-coil motif containing)
- GPR108 (G protein-coupled receptor 108)
- GRIK5 (glutamate ionotropic receptor kainate type subunit 5)
- GSK3A (glycogen synthase kinase 3 alpha)
- HNF4A (hepatocyte nuclear factor 4 alpha)
- HSF1 (heat shock transcription factor 1)
- HSP90AA1 (heat shock protein 90 alpha family class A member 1)
- HSP90AB1 (heat shock protein 90 alpha family class B member 1)
- HSPBP1 (HSPA (Hsp70) binding protein 1)
- KLC1 (kinesin light chain 1)
- MDM4 (MDM4 regulator of p53)
- MGAT4B (alpha-1,3-mannosyl-glycoprotein 4-beta-N-acetylglucosaminyltransferase B)
- MKRN3 (makorin ring finger protein 3)
- MTMR2 (myotubularin related protein 2)
- MUTYH (mutY DNA glycosylase)
- MYL2 (myosin light chain 2)
- NINL (ninein like)
- P3H1 (prolyl 3-hydroxylase 1)
- PHF23 (PHD finger protein 23)
- PLIN3 (perilipin 3)
- PPME1 (protein phosphatase methylesterase 1)
- RNF111 (ring finger protein 111)
- RXRG (retinoid X receptor gamma)
- TERF1 (telomeric repeat binding factor 1)
- TNFRSF10C (TNF receptor superfamily member 10c)
- TRIM17 (tripartite motif containing 17)
- TRIM74 (tripartite motif containing 74)
- TSG101 (tumor susceptibility 101)
- UBC (ubiquitin C)
- UBE2D1 (ubiquitin conjugating enzyme E2 D1)
- UBE2D2 (ubiquitin conjugating enzyme E2 D2)
- UBE2D3 (ubiquitin conjugating enzyme E2 D3)
- UBE2D4 (ubiquitin conjugating enzyme E2 D4)
- UBE2E1 (ubiquitin conjugating enzyme E2 E1)
- UBE2H (ubiquitin conjugating enzyme E2 H)
- UBE2J1 (ubiquitin conjugating enzyme E2 J1)
- UBE2K (ubiquitin conjugating enzyme E2 K)
- UBE2N (ubiquitin conjugating enzyme E2 N)
- UBE2W (ubiquitin conjugating enzyme E2 W)
- UBE3A (ubiquitin protein ligase E3A)
- UEVLD (UEV and lactate/malate dehyrogenase domains)
- USP2 (ubiquitin specific peptidase 2)
- USP21 (ubiquitin specific peptidase 21)
- VPS11 (VPS11 core subunit of CORVET and HOPS complexes)
- YTHDF1 (YTH N6-methyladenosine RNA binding protein F1)

Set: LRSAM1
leucine rich repeat and sterile alpha motif containing 1. This gene encodes a ring finger protein involved in a variety of functions, including regulation of signaling pathways and cell adhesion, mediation of self-ubiquitylation, and involvement in cargo sorting during receptor endocytosis. Mutations in this gene have been associated with Charcot-Marie-Tooth disease. Multiple transcript variants encoding different isoforms have been identified for this gene. [provided by RefSeq, Jan 2012] (NCBI Entrez Gene Database, 90678)
Link: http://www.ncbi.nlm.nih.gov/gene/90678
